Set: GOTO
Species: Homo sapiens
Database: Harmonizome dataset COSMIC Cell Line Gene Mutation Profiles
Description: Human glioblastoma cell line. (BRENDA Tissue and Enzyme Source Ontology, BTO_0002253)
Set type: cell line
Association: gene-cell line associations by mutation of gene in cell line
Measurement: gene mutation by data aggregation

Genes (588):
A1BG, AAAS, AADACL2, ABCA6, ABCB8, ABI3BP, ABTB2, ACAN, ACO1, ACSL1, ACTR1A, ADCY2, ADGB, ADGRA2, ADGRF3, ADGRV1, ADNP2, AEBP1, AEN, AHNAK2, AHR, AHRR, AICDA, AKAP6, AKNA,
AKR1A1, ALDH3A1, ALK, ALPK2, ANK2, ANKRD12, ANKRD27, ANKRD36, ANKRD36C, ANKRD50, ANO8, ANO9, ANP32D, AP3B2, AP4E1, APEX1, APOBEC2, APOD, AQP9, ARHGAP31, ARHGAP5, ARHGEF11, ARL5A, ATAD1, ATM,
ATP6V0D1, AUTS2, B3GALT5, BAIAP2L1, BAIAP2L2, BANK1, BBS9, BCAM, BCDIN3D, BCL9L, BICD1, BRCA1, BRCA2, BRD1, BROX, BTBD9, BTNL2, CABP7, CACNA1I, CAD, CALHM3, CAMK1G, CASKIN1, CASP9, CBLC,
CCDC144CP, CCDC74B, CCL4L1, CD80, CDC42EP1, CDC50B, CDH17, CDH2, CDH23, CECR2, CEL, CELSR1, CELSR3, CEMIP2, CEND1, CFAP46, CFTR, CGAS, CGN, CHEK2, CHI3L1, CLASP1, CLASP2, CLCNKB, CLEC18B,
CLEC2L, CLPX, CLSTN2, CLUH, CMYA5, CNDP2, CNOT1, CNPY1, COG6, COG8, COL1A2, COL22A1, COL28A1, COL2A1, COL5A3, COL6A1, COQ8A, CORO7, CPAP, CPB1, CPNE5, CRACD, CRIPAK, CRMP1, CSDE1,
CSF3R, CUBN, DACT2, DAZAP2, DCAF11, DCAF12L1, DCC, DENND1A, DIAPH1, DIDO1, DLEC1, DMBT1, DNAH1, DNAH11, DNAH2, DNAH6, DNAH8, DNAH9, DNAJC18, DOT1L, DPP10, DPP3, DSG3, DST, DYNC1H1,
ECT2, EEF2, EFCC1, EGFR, EHD2, EML2, ENDOD1, ENGASE, ENTPD4, EP300, EPHA6, EPHB3, EVPL, EXD2, FAM3C, FAM90A1, FANK1, FAT4, FBN2, FBXL20, FBXO48, FCRL1, FDFT1, FGA, FGD2,
FGF14, FIP1L1, FKBP6, FLACC1, FMN1, FNBP1L, FOXA2, FOXJ2, FOXN4, FRMD3, FTL, FUT6, FXYD3, FZD8, G0S2, GAA, GABRG1, GALNT18, GALNT2, GALNT7, GANC, GC, GCK, GDF9, GDPD4,
GLDN, GOLGA6C, GOLGA6L2, GPRIN1, GRIA1, GRK4, GRSF1, GSE1, GUCY1A1, HEATR5B, HECW1, HKDC1, HLA-C, HLA-DRA, HLA-G, HRNR, ICE1, IFITM5, IFNL2, IGFN1, IL12RB1, IL1RAPL1, INF2, ITFG1, ITIH1,
JADE1, JCAD, JMJD7, JMJD7-PLA2G4B, JTB, KANK1, KCNB1, KCNH8, KCNMB1, KCTD19, KCTD20, KDM5C, KIAA0825, KIAA1549, KIAA1958, KIF4B, KLHDC4, KLHL14, KLHL41, KLRB1, KMT2C, KRABD3, KRABD5, KRT2, KRT20,
KRTAP10-2, KRTAP5-3, KRTAP5-8, KRTAP9-4, L3MBTL4, LAMC1, LBR, LCORL, LGALS8, LHFPL2, LIG4, LILRA2, LILRB1, LILRB2, LILRB5, LIMD1, LINGO2, LLGL2, LOC541473, LPCAT2, LRP8, LRRC19, LRRC23, LRRC31, LRRC71,
LRRCC1, LRRIQ1, LTBP4, MAN2A1, MAP3K19, MAP3K6, MAPK11, MAPK7, MASP1, MATN2, MED13L, MEX3B, MFSD11, MFSD6L, MGAM, MKNK1, MLLT3, MLLT6, MLXIPL, MRGPRG, MS4A4E, MUC16, MUC17, MUC4, MUC5AC,
MUC5B, MUCL3, MVB12B, MYH4, MYH9, MYO10, MYO18B, MYO1A, MYO3A, MYO9A, MYOM2, MYT1, N4BP2, NAMPT, NANOS1, NAPSB, NBEAL1, NBPF10, NBPF14, NCAM1, NCOA1, NCOA2, NCOR2, NCR2, NDUFA9,
NECAP1, NEK4, NEK9, NEMP2, NFE2L3, NGEF, NGFR, NHEJ1, NIN, NOC3L, NOS2, NPIPB15, NR2C1, NRAS, NUDT7, NUP210, NUP93, NWD1, OBP2B, OFD1, OLFML1, OR2L2, OR4A15, OR4C15, OR4C46,
OR51M1, OR56B4, OR5AP2, OTOP1, PANK4, PAQR6, PARP14, PARP8, PAWR, PCDHA13, PCDHA6, PCDHA8, PCDHB4, PCDHB6, PCDHGA1, PCDHGA7, PCK1, PCLO, PCNX1, PDE4DIP, PDE8A, PDZRN3, PEG3, PER2, PEX1,
PFAS, PFKM, PGK1, PIWIL3, PKD1, PKD1L2, PLBD1, PLD2, PLD3, PLIN4, PLK3, PLXNA1, PLXNA4, PLXNB1, PMFBP1, PNMA2, PNMA5, POC1A, POT1, POU2F1, PPP2R1B, PPP2R2A, PRODH2, PRPF40A, PRSS57,
PSD, PSG6, PSMD11, PTF1A, PTGFR, PTGIS, PTPRB, PYGO2, QRICH2, QSER1, RAD23B, RAD9A, RANBP6, RBBP7, RBM15, RBM19, RBM27, RBM46, RBM47, RBSN, REV3L, REXO2, REXO4, RFLNB, RFPL1,
RHOBTB3, RMND1, RNASE9, ROPN1, RP1L1, RPP14, RPP40, RPTOR, RREB1, RRM1, RRP12, RRP8, RTN4RL1, RUFY1, SASH1, SATL1, SAXO1, SCFD1, SCN10A, SDR42E1, SEL1L3, SEPTIN3, SETX, SFI1, SGK3,
SGO2, SH2D7, SH3KBP1, SH3PXD2B, SHROOM1, SIDT1, SIL1, SIN3A, SLC12A2, SLC12A3, SLC16A10, SLC16A13, SLC17A9, SLC22A10, SLC2A1, SLC2A3, SLC30A1, SLC38A7, SLC3A1, SLC47A1, SLC47A2, SLC49A3, SLC5A12, SLC6A16, SLC9A4,
SLCO1B1, SLFN11, SMARCE1, SMS, SNAI1, SNX1, SORCS2, SOX9, SPAG11A, SPAG11B, SPATA31D1, SPATA31D4, SPATS2, SPON1, SPTA1, SRCAP, ST3GAL4, STH, STK11IP, STT3A, SUCNR1, SYNPO2, SYT15, TAL2, TANC1,
TARBP1, TARS2, TAS1R2, TBC1D22A, TBC1D9, TBX3, TBX6, TCF7, TDRD5, TEKT3, TEP1, TET2, TET3, THBS2, TIMMDC1, TIPE3, TLE3, TMEM131, TMEM184B, TMEM43, TMEM45A, TMX1, TNFRSF10B, TNNC1, TOMM40,
TOMM40L, TPK1, TPSG1, TPTE, TPTE2, TRAK2, TRIM16, TRIM37, TRIM51, TRIM58, TRIOBP, TRPM3, TRPV5, TSC1, TTC22, TTC39B, TTC6, TTLL12, TTN, TXLNB, UBN1, UGGT1, UGT2A3, UGT2B11, UNC93A,
USP42, USP8, UVSSA, VARS1, VIPR2, VTI1A, VWA5B2, WDR35, WDR47, WNK1, XDH, XIAP, ZBTB48, ZCCHC14, ZCWPW2, ZFP30, ZIM2, ZMAT4, ZNF135, ZNF185, ZNF221, ZNF229, ZNF283, ZNF317, ZNF354A,
ZNF443, ZNF561, ZNF584, ZNF585A, ZNF605, ZNF627, ZNF665, ZNF69, ZNF737, ZNF782, ZNF850, ZXDC, ZYX
